Gene list: negative regulation of interleukin-5 production
Species: Homo sapiens
Database: Harmonizome dataset GO Biological Process Annotations
Description: Any process that stops, prevents, or reduces the frequency, rate, or extent of interleukin-5 production. (Gene Ontology, GO_0032714)
Link: http://amigo.geneontology.org/amigo/term/GO:0032714
Set type: biological process
Association: gene-biological process associations from curated gene annotations
Measurement: association by literature curation

Genes (7):
IFNL1, FOXP3, TNFRSF21, IFNA2, EPX, LEF1, SCGB1A1
